Phenotype: Premature arteriosclerosis
Species: Homo sapiens
Database: Human Phenotype Ontology gene annotations
Description: Arteriosclerosis occurring at an age that is younger than usual.
Identifier: HP:0005177
Parent terms: is a Arteriosclerosis

Genes with this phenotype in their diseases (8):
- ABCG5 (ATP binding cassette subfamily G member 5): Homozygous familial hypercholesterolemia (ORPHA:391665, very frequent)
- ABCG8 (ATP binding cassette subfamily G member 8): Homozygous familial hypercholesterolemia (ORPHA:391665, very frequent)
- APOB (apolipoprotein B): Homozygous familial hypercholesterolemia (ORPHA:391665, very frequent)
- LDLR (low density lipoprotein receptor): Homozygous familial hypercholesterolemia (ORPHA:391665, very frequent)
- LDLRAP1 (low density lipoprotein receptor adaptor protein 1): Homozygous familial hypercholesterolemia (ORPHA:391665, very frequent)
- LMNA (lamin A/C): Atypical Werner syndrome (ORPHA:79474, very frequent)
- PCSK9 (proprotein convertase subtilisin/kexin type 9): Homozygous familial hypercholesterolemia (ORPHA:391665, very frequent)
- WRN (WRN RecQ like helicase): Werner syndrome (OMIM:277700, 10/11)
